Set: Large Granular lymphocyte:Peripheral Blood
Species: Homo sapiens
Database: Enrichr library CellMarker Augmented 2021
Set type: marker genes of a cell type
Resource: http://biocc.hrbmu.edu.cn/CellMarker/

Genes (97):
DTX3, DLG4, CERS1, ATP6V1G2, NAP1L3, MAPK8IP1, ZCCHC18, TUB, MEX3B, PODXL2, COLGALT2, PHF21B, ASPNAT, ZNF512B, NCDN, BRSK1, PURG, PNMA6A, TMEFF1, NLGN2, FBXO10, MPP2, CCDC106, NRSN2, TRAM1L1,
SLC26A10P, NAT14, DPYSL4, DIRAS1, CHST10, USP22, NUDT11, UCHL1, KIF7, ARHGEF25, PLPPR3, PGBD1, ADAM11, EFNB3, CRISPLD1, ZNF853, SV2A, SALL2, CCDC136, DLL3, FGD1, FSD1, ABL1, TMEM237, SYT3,
PPM1E, MAGED4, CACNG7, KIF1A, SOX12, CHN1, MMP16, GDF1, MAGED4B, REEP2, CAMKV, ANKRD13B, CRMP1, CAND2, FBLL1, CLIP3, GNB3, FAM171A2, RIMS4, DCTN1, B4GALNT1, MEGF8, STMN1, TRO, USP51,
USP11, WASF1, ZKSCAN2, PIANP, KRABD3, UBFD1, ZMYM3, TSPYL4, GPRASP2, GPSM1, FADS2, PIP4K2B, PDXP, MTCL3, KIF3C, APLP1, MYEF2, TUBB2B, B4GAT1, MYL6B, RAB9B, TMEM201
